# protein disulfide isomerase activity

Organism: Xenopus laevis
Source: Gene Ontology annotations
Aspect: molecular function
Evidence codes: IEA electronic annotation

Catalysis of the rearrangement of both intrachain and interchain disulfide bonds in proteins.

Genes annotated directly: enables, IEA (16):
txndc5.S, pdia5.S, pdia4.L, tmx3.S, pdia5.L, pdia3.S, p4hb.S, p4hb.L, pdia6.L, pdia6.S, tmx1.S, tmx3.L, pdia3.L, txndc5.L, creld1.L, tmx1.L

Identifier: GO:0003756
Synonyms: disulphide bond formation; protein disulfide-isomerase; protein disulphide isomerase activity; protein thiol-disulfide exchange; protein thiol-disulphide exchange
Parent terms: is a intramolecular oxidoreductase activity, transposing S-S bonds; is a catalytic activity, acting on a protein
